Organism: Homo sapiens
Source: Harmonizome dataset HMDB Metabolites of Enzymes
Set type: metabolite
Association: protein-metabolite associations by manual literature curation
Measurement: association by literature curation

Genes (18):
GUSB, UGT1A1, UGT1A10, UGT1A3, UGT1A4, UGT1A5, UGT1A6, UGT1A7, UGT1A8, UGT1A9, UGT2A1, UGT2A3, UGT2B11, UGT2B15, UGT2B17, UGT2B28, UGT2B4, UGT2B7

Set: Tetrahydroaldosterone-3-glucuronide
Link: http://www.hmdb.ca/metabolites/HMDB10357
